# Cancer stem cell, Undefined, Endometrial Cancer

Organism: Homo sapiens
Source: CellMarker 2.0
Tissue: Undefined
Condition: Endometrial Cancer

Marker genes (1):
- PROM1 (prominin 1): reported as CD133; review (PMID 21125672)

Papers: Cancer stem cells: problems for therapy?. The Journal of pathology 2010 (PMID 21125672)
